ZNF275 human tf ARCHS4 coexpression
Homo sapiens, Enrichr library ARCHS4 TFs Coexp

Set type: genes whose expression correlates most with the named gene across public RNA-seq samples
Resource: http://amp.pharm.mssm.edu/archs4

Genes (299):
ABCA7, ABCB10P4, ABRAXAS2, AC004980.9, AC005363.9, AC009022.1, AC009120.3, AC023283.1, AC074141.3, AC098824.6, AC105342.1, AC141586.5, ACBD3, ADCK5, AF186192.5, AGAP6, AGAP9, AL355480.3, ALG1L9P, AMER2, ANKRD18B, AP000705.8, AP4B1, ASNSP1, ASXL1,
ATL2, ATP5F1AP1, ATP5F1AP10, ATP5MGP4, ATP6AP1L, AURKAP1, AZI2, BIRC6, BMS1P8, BP-2189O9.2, BRD2, BUB1B, C12orf42, C9orf72, CAMSAP1, CCNHP1, CCNL2, CDK11A, CDK5RAP2, CEMP1, CENPC, CES3, CFAP53, CH17-264B6.4, CHCHD4P3,
CIMIP6, CIT, CLCN7, CMTR1, CNNM3, COMTD1, CPED1, CRIPAK, CTA-313A17.3, CTD-2179L22.1, CTD-2576F9.1, CTDSP2, CUL7, CYCSP34, DCAF8, DCTN4, DCX, DDX23, DDX54, DNAH17, DNAJC21, DPH7, DTX3L, EEA1, EED,
EIF2S2P2, EP300, EZH1, FAM111A, FAM124B, FAM168A, FAM193B, FAM27D1, FANCD2P2, FAR2P4, FIRRM, GABBR1, GALK2, GHC-210E9.2, GJA1P1, GOLGA8B, GOLIM4, GPR37L1, H1-12P, HERC2, HOGA1, HOXB4, HSF1, HSF4, HSPA8P9,
HSPD1P11, IKZF1, IL40, ILKAP, IMPDH1P6, IPO8, IQGAP2, JAK2, JAM3, KAT6A, KCNK12, KCTD15, KIF22, KIF25, KRT17P5, KRT17P7, KRTAP12-3, LAMTOR3P2, LDLRAD2, LSM2, MAB21L4, MAF, MAN2A1, MAPKAP1, MARK1,
MARK4, MCHR2, MCM9, MECP2, MFAP1P1, MFAP3, MGAT4A, MGRN1, MINDY4, MPZL2, MT-ND5, MTATP6P1, MTCYBP19, MTFR2, MTND3P22, MTND4LP1, MTND4P12, MTND4P14, MUS81, NAGLU, NDUFB4P11, NDUFS5P1, NFATC2IP, NKAPP1, NPAP1P3,
NQO2, OFD1P6Y, OLFM5P, OR2AT4, OSBPL9P4, P2RX6, PACSIN1, PANX2, PATL1, PDPK1, PDPK2P, PDZD9, PDZK1P1, PGA4, PGA5, PGP, PGS1, PHB1P8, PI4KAP1, PLA2G15, PMS2P10, PMS2P3, PNLIPP1, POM121, POM121C,
POTEI, PPOX, PPTC7, PROX2, PRPF39, PRPF8, PRRC2A, PRSS46P, RAB32, RAB41, RAB5B, RAD51AP1, RBCK1, RBM15B, RGSL1, RHBDL1, ROPN1B, RP11-114F3.5, RP11-122L4.2, RP11-174O3.3, RP11-177A2.5, RP11-193H5.8, RP11-2C24.9, RP11-311B14.1, RP11-379K17.5,
RP11-383F6.1, RP11-3D23.1, RP11-40A7.2, RP11-423F24.3, RP11-430H12.2, RP11-449L13.2, RP11-453E17.3, RP11-496H1.1, RP11-530N7.2, RP11-54C4.2, RP11-555K2.2, RP11-693N9.2, RP11-737O24.3, RP11-755J8.1, RP11-795F19.5, RP5-935K16.2, RPL23AP6, RPL7AP64, RPLP0P7, RPP38, RPRD2, RPS2P6, RPS4XP21, S100Z, SACK1D,
SAPCD1, SEC31B, SEPTIN14P2, SETD5, SGSM2, SHOX2, SLC22A31, SLC35F3, SLC41A1, SLX4, SMARCC2, SMARCD1, SMG1P7, SOCS4, SPDYA, SPEN, SPG11, SPHK1, SRPK1, SRRM2, ST8SIA6, STIMATE-MUSTN1, STK4, STXBP5, SUCO,
SUGT1, TACC1, TATDN2P2, TBC1D22A, TBC1D7, TCEA1P2, TCEAL3, TDH, TELO2, TFAMP1, THOC1, TK2, TMEM230, TMEM9, TMPOP2, TNPO2, TOP2B, TOP3B, TPM4P1, TPRA1, TTC1, TTLL5, UBA52P6, UBAC1, UBE2O,
UBR7, USP16, USP37, UTP14A, VILL, VMA21, VN1R1, VN1R51P, VWA2, WASH3P, ZBTB21, ZFP92, ZMIZ2, ZNF12, ZNF175, ZNF316, ZNF439, ZNF467, ZNF565, ZNF625-ZNF20, ZNG1A, ZPBP2, ZRANB2, ZWILCH
